# regulation of blood vessel endothelial cell migration

Organism: Macaca mulatta
Source: Gene Ontology annotations
Aspect: biological process
Evidence codes: IBA biological aspect of ancestor; IEA electronic annotation

Any process that modulates the frequency, rate or extent of the migration of the endothelial cells of blood vessels.

Genes annotated directly (1):
- PRCP (prolylcarboxypeptidase): involved in, IBA

Genes annotated directly: involved in, IEA (4):
EFNA1 EPHA2 SH3BP1 NF1

Further genes annotated to more specific terms (65):
ABL1, ACVRL1, ADAM17, AKT1, AKT3, ANGPT1, ANGPT2, ANGPT4, ANXA1, APOE, ATP2B4, ATP5F1A, CARD10, CD40, DLL4, ETS1, FGF18, FGFBP1, FGFR1, FOXC2, GAB1, GADD45A, GATA2, GREM1, HDAC5,
HDAC7, HDAC9, HIF1A, HMOX1, HSPB1, JCAD, JUP, KDR, KLF4, MAP2K3, MECP2, MEF2C, MEOX2, MMRN2, NOS3, NOTCH1, P2RX4, PDCD10, PDGFB, PDPK1, PIK3C2A, PLCG1, PLK2, PRKCA, PRKD1,
PRKD2, RGCC, RHOJ, SIRT1, SP1, SPRED1, SRPX2, STAT5A, TBXA2R, TGFB1, TGFBR3, THBS1, TNF, VASH1, VEGFA

Identifier: GO:0043535
Parent terms: is a regulation of endothelial cell migration
Regulates: regulates blood vessel endothelial cell migration
Child terms with annotated genes: positive regulation of blood vessel endothelial cell migration (44); negative regulation of blood vessel endothelial cell migration (24); regulation of cell migration involved in sprouting angiogenesis (29)
